Organism: Gallus gallus
Source: Gene Ontology annotations
Aspect: biological process
Evidence codes: IBA biological aspect of ancestor; IEA electronic annotation; ISA sequence alignment; NAS non-traceable author statement

Genes annotated directly (5):
- WLS (wntless Wnt ligand secretion mediator): involved in, IEA
- AHDC1 (AT-hook DNA binding motif containing 1): involved in, IEA
- CRB2 (crumbs 2, cell polarity complex component): involved in, IEA
- ATVR1 (serine/threonine-protein kinase receptor): involved in, ISA PMID:10885742
- FGF2 (fibroblast growth factor 2): involved in, NAS PMID:1647988

Genes annotated directly: involved in, IBA (6):
- TBX19 (T-box transcription factor 19)
- EOMES (eomesodermin)
- MESP2
- MESP1
- TBXT (T-box transcription factor T)
- MSGN1 (mesogenin 1)

Further genes annotated to more specific terms (10):
ACVR2A, TAF10, BMP4, HOXA11, ITGB1, ITGA2, ACVR2B, ITGA8, ITGA3, ITGB3

GO term: mesoderm formation
The process that gives rise to the mesoderm. This process pertains to the initial formation of the structure from unspecified parts.
Identifier: GO:0001707
Parent terms: is a formation of primary germ layer; part of mesoderm morphogenesis
Child terms with annotated genes: mesodermal cell differentiation (10); lateral mesoderm formation (1); intermediate mesoderm formation (1)
